Organism: Homo sapiens
Source: Gene Ontology annotations
Aspect: biological process
Evidence codes: IEA electronic annotation; IEP expression pattern; IGI genetic interaction

Genes annotated directly (4):
- LHX1 (LIM homeobox 1): involved in, IEA
- PAX8 (paired box 8): involved in, IEP PMID:1337742
- PKD2 (polycystin 2, transient receptor potential cation channel): involved in, IEP PMID:11891195
- WT1 (WT1 transcription factor): involved in, IGI with UniProtKB:P22561 PMID:10101119

GO term: metanephric S-shaped body morphogenesis
The process in which the metanephric S-shaped body is generated and organized. The metanephric S-shaped body is the successor of the metanephric comma-shaped body that contributes to the morphogenesis of a nephron in the metanephros.
Identifier: GO:0072284
Parent terms: is a S-shaped body morphogenesis; part of metanephric nephron morphogenesis
